Disease: bronchopneumonia
Species: Homo sapiens
Database: Alliance of Genome Resources disease annotations
Description: A pneumonia involving inflammation of lungs that begins in the terminal bronchioles, which become clogged with thick mucus that forms consolidated patches in adjacent lobules. It is caused by bacteria and viruses.
Identifier: DOID:12375
Synonyms: Bronchial Pneumonia; Bronchial Pneumonias; Bronchopneumonias; chest infection - bronchopneumonia; lobular pneumonia
Parent terms: is a bronchial disease; is a pneumonia
Evidence codes: IEP expression pattern

Associated genes (2):
- CCL5 (C-C motif chemokine ligand 5): marker, IEP PMID:20350425
- MBL2 (mannose binding lectin 2): marker, IEP PMID:19804807
